RNA folding chaperone
Arabidopsis thaliana, Gene Ontology annotations

Binding to an RNA or an RNA-containing complex to assist the folding process.

Identifier: GO:0140691
Parent terms: is a molecular_function
Aspect: molecular function
Evidence codes: IBA biological aspect of ancestor; IDA direct assay

Genes annotated directly (11):
- AT1G64370 (filaggrin-like protein): enables, IDA PMID:36273579
- AT3G23700 (Nucleic acid-binding proteins superfamily): enables, IDA PMID:26513458
- AT3G53990 (Adenine nucleotide alpha hydrolases-like superfamily protein): enables, IDA PMID:29186920; IBA
- AT5G04600 (RNA-binding (RRM/RBD/RNP motifs) family protein): enables, IDA PMID:37316549
- CSDP1 (cold shock domain protein 1): enables, IDA PMID:17169986; IBA
- CSP3 (cold shock domain protein 3): enables, IDA PMID:19556243; IBA
- GRP2 (glycine rich protein 2): enables, IDA PMID:17963727; IBA
- GRP2B (glycine-rich protein 2B): enables, IBA
- GRP7 (cold, circadian rhythm, and rna binding 2): enables, IDA PMID:17169986
- IMP4 (Ribosomal RNA processing Brix domain protein): enables, IBA
- PDE338 (Nucleic acid-binding proteins superfamily): enables, IDA PMID:30962391
